# PCCA-DT

Organism: Homo sapiens
Source: Enrichr library lncHUB lncRNA Co-Expression
Set type: genes whose expression correlates most with the named gene across public RNA-seq samples
Resource: https://amp.pharm.mssm.edu/lnchub/

Genes (100):
ABCC4, ADI1, ADPRM, ANO7, ARFIP2, C19orf48P, C1QTNF9B, CAMKK2, CENPX, CHCHD1, CHRM1, CHRNA2, COQ6, CPNE4, CREB3L4, CUX2, DCXR, DDT, DDTL, DHRS13, DHRS7, DUS1L, ECHS1, EIF2B4, ENTPD5,
FAAH, FAM3B, GCAT, GLB1L2, GLRX2, GMPPA, GMPPB, GSTZ1, H2AJ, HEBP2, HMG20B, HOXB13, IDH1, KLK3, KLK4, LENG9, LRRC26, MESP1, MGST2, MIPEP, MPC2, MRPL41, MTARC1, NAAA, NANS,
NCAPD3, NECAB3, NKX3-1, NMRAL1, NUDT8, OAZ3, P4HB, PAK1IP1, PAOX, PICK1, PLPP6, PNPLA7, PRAC1, PRAC2, PYM1, RABEP2, RDH11, RPP25L, RWDD2A, SEC61B, SGSM3, SLC25A10, SLC43A1, SLC45A3, SMCO4,
SMS, SORD, SPDEF, SS18L2, STAP2, STEAP1, STEAP2, STX19, SYNE4, TBPL1, TEN1, TMEM134, TMEM141, TMEM256, TMPRSS2, TRPM4, TRPM8, TRPV6, TSPAN1, TXNRD2, UQCC3, UQCRQ, YIPF1, ZNF350, ZNF613
